Set: Absence Epilepsy
Species: Homo sapiens
Database: Enrichr library DisGeNET
Set type: genes associated with a disease
Resource: https://www.disgenet.org

Genes (58):
ABCB1, ACTC1, ALPI, BHLHE23, CACNA1A, CACNA1G, CACNA1H, CACNA1I, CACNA2D2, CACNG3, CD47, CLCN2, CLN8, DBA2, DYRK1A, ECA1, EFHC1, EGR1, ESR1, GABBR1, GABRA1, GABRA5, GABRA6, GABRB3, GABRD,
GABRG2, GJA8, GLUD1, GRIA4, HCN1, HTR7, IAPP, INHA, JRK, KCNJ10, KCNK9, KCNMB3, KCNQ3, LGI4, MAGT1, MEF2C, MMP9, NIPA2, NPY, NPY1R, NPY2R, NPY5R, PCNX2, PIGA, PIGO,
RCN2, RPS19, SCN1A, SCN1B, SCN8A, SLC2A1, TCOF1, YWHAZ
